Compound: PD228548
Species: Homo sapiens
Database: Probes & Drugs

Targets (10):
- ALDH1A1 (aldehyde dehydrogenase 1 family member A1): biochemical pActivity 4.6
- FFP: biochemical pActivity 5.05
- HPGD (15-hydroxyprostaglandin dehydrogenase): biochemical pActivity 4.45
- IMPA1 (inositol monophosphatase 1): biochemical pActivity 6.7
- KDM4E (lysine demethylase 4E): biochemical pActivity 4.65
- L3MBTL1 (L3MBTL histone methyl-lysine binding protein 1): biochemical pActivity 4.6
- PKM (pyruvate kinase M1/2): biochemical pActivity 4.55
- POLB (DNA polymerase beta): biochemical pActivity 5.0
- RORC (RAR related orphan receptor C): biochemical pActivity 4.68
- TGR: biochemical pActivity 5.0
